microRNA set: CIB1
Species: Homo sapiens
Database: miEAA, NPInter mature

microRNAs (6):
- hsa-miR-1182
- hsa-miR-1291
- hsa-miR-520d-3p
- hsa-miR-524-3p
- hsa-miR-618
- hsa-miR-761
